Organism: Schizosaccharomyces pombe
Source: Gene Ontology annotations
Aspect: molecular function
Evidence codes: HDA high-throughput direct assay; HMP high-throughput mutant phenotype; IBA biological aspect of ancestor; IDA direct assay; IEA electronic annotation

Genes annotated directly (20):
- ubp6 (ubiquitin hydrolase Ubp6): enables, HDA PMID:20838651
- ubp15 (ubiquitin hydrolase Ubp15): enables, HDA PMID:20838651; HMP PMID:26412298; HMP (has input gls2) PMID:26412298; HMP (has input cts1) PMID:26412298; 308 more
- ubp11 (ubiquitin hydrolase Ubp11): enables, HDA PMID:20838651
- ubp8 (SAGA complex ubiquitin Ubp8): enables, HDA PMID:20838651
- ubp3 (ubiquitin hydrolase Ubp3): enables, HDA PMID:20838651
- ubp16 (ubiquitin hydrolase Ubp16): enables, HDA PMID:20838651
- ubp7 (ubiquitin hydrolase Ubp7): enables, HDA PMID:20838651
- tif308 (translation initiation factor eIF3h (p40)): enables, IBA
- ubp4 (ubiquitin hydrolase Ubp4): enables, HDA PMID:20838651; HMP (has input gls2) PMID:26412298; HMP (has input rps1502) PMID:26412298; HMP (has input stp1) PMID:26412298; 350 more
- uch1 (ubiquitin hydrolase Uch1): enables, HDA PMID:20838651
- ubp1 (ubiquitin hydrolase Ubp1): enables, HDA PMID:20838651
- rpn11 (proteasome regulatory particle lid subunit RPN11): enables, HDA PMID:20838651; IBA
- sst2 (AMSH-like ubiquitin-specific protease): enables, HMP PMID:26412298; HMP (has input gls2) PMID:26412298; HMP (has input cts1) PMID:26412298; HMP (has input caa1) PMID:26412298; 241 more
- ubp12 (CSN-associated deubiquitinating enzyme Ubp12): enables, HDA PMID:20838651
- csn5 (COP9/signalosome complex protease subunit Csn5): enables, IBA
- tif306 (translation initiation factor eIF3f): enables, IBA
- ubp5 (ubiquitin hydrolase Ubp5): enables, HDA PMID:20838651; HMP PMID:26412298; HMP (has input gls2) PMID:26412298; HMP (has input cts1) PMID:26412298; 305 more
- uch2 (ubiquitin hydrolase Uch2): enables, HDA PMID:20838651
- ubp9 (ubiquitin hydrolase Ubp9): enables, HMP (has input gls2) PMID:26412298; HMP (has input psp3) PMID:26412298; HMP (has input rps1502) PMID:26412298; HMP (has input cts1) PMID:26412298; 322 more
- ubp2 (ubiquitin hydrolase Ubp2): enables, HDA PMID:20838651

GO term: metal-dependent deubiquitinase activity
An metal-dependent isopeptidase activity that cleaves ubiquitin from a target protein to which it is conjugated.
Identifier: GO:0140492
Synonyms: metal-dependent ubiquitin-like hydrolase activity; metal-dependent ubiquitinyl-like hydrolase activity
Parent terms: is a metallopeptidase activity; is a deubiquitinase activity
